GO term: calcium- and calmodulin-dependent protein kinase complex
Species: Macaca mulatta
Database: Gene Ontology annotations
Description: An enzyme complex which in eukaryotes is composed of four different chains: alpha, beta, gamma, and delta. The different isoforms assemble into homo- or heteromultimeric holoenzymes composed of 8 to 12 subunits. Catalyzes the phosphorylation of proteins to O-phosphoproteins.
Identifier: GO:0005954
Synonyms: calcium/calmodulin-dependent protein kinase complex; CAMK2
Parent terms: is a intracellular protein-containing complex; is a catalytic complex
Aspect: cellular component
Evidence codes: IEA electronic annotation

Genes annotated directly: part of, IEA (5):
CAMK2B CAMK1G CAMK2A CAMK2D CAMK2G
